Organism: Mus musculus
Source: miEAA, GO Annotations indirect mature

microRNAs (21):
mmu-miR-411-5p, mmu-miR-466d-3p, mmu-miR-466a-3p, mmu-miR-139-5p, mmu-miR-3969, mmu-miR-3079-3p, mmu-miR-149-5p, mmu-miR-3105-5p, mmu-miR-297b-3p, mmu-miR-3971, mmu-miR-669m-3p, mmu-miR-298-5p, mmu-miR-190a-5p, mmu-miR-151-3p, mmu-miR-5133, mmu-miR-467f, mmu-miR-467g, mmu-miR-126a-5p, mmu-miR-541-5p, mmu-miR-466e-3p, mmu-miR-466n-3p

microRNA set: mRNA cis splicing, via spliceosome (GO:0045292)
